# cell wall macromolecule catabolic process

Organism: Arabidopsis thaliana
Source: Gene Ontology annotations
Aspect: biological process
Evidence codes: IEA electronic annotation; IMP mutant phenotype

The chemical reactions and pathways resulting in the breakdown of macromolecules that form part of a cell wall.

Genes annotated directly (2):
- XTH31 (xyloglucan endo-transglycosylase-related 8): acts upstream of or within, IMP PMID:23104861
- XTH32 (xyloglucan endotransglucosylase/hydrolase 32): acts upstream of or within, IMP PMID:23104861

Genes annotated directly: involved in, IEA (14):
AT1G02360, AT1G56680, AT2G43580, AT2G43590, AT2G43600, AT2G43610, AT2G43620, AT3G47540, AT4G01700, CHI, CTL2, EP3, HCHIB, POM1

Further genes annotated to more specific terms (3):
- AT1G18310 (glycosyl hydrolase family 81 protein)
- AT3G50990 (Peroxidase superfamily protein)
- AT5G15870 (glycosyl hydrolase family 81 protein)

Identifier: GO:0016998
Synonyms: cellular cell wall macromolecule breakdown; cellular cell wall macromolecule catabolic process; cellular cell wall macromolecule catabolism; cellular cell wall macromolecule degradation
Parent terms: is a macromolecule catabolic process; is a cell wall macromolecule metabolic process
Child terms with annotated genes: cell wall polysaccharide catabolic process (3)
